# regulation of gene expression

Organism: Candida tropicalis MYA-3404
Source: Gene Ontology annotations
Aspect: biological process
Further genes annotated only to more specific terms: 310
Evidence codes: IEA electronic annotation

Any process that modulates the frequency, rate or extent of gene expression. Gene expression is the process in which a gene's coding sequence is converted into a mature gene product (protein or RNA).

Genes annotated directly (1):
- HBR1 (nucleoside-triphosphatase): acts upstream of or within, IEA

Identifier: GO:0010468
Parent terms: is a regulation of macromolecule biosynthetic process
Regulates: regulates gene expression
Child terms with annotated genes: regulation of DNA-templated transcription (277); post-transcriptional regulation of gene expression (18); positive regulation of gene expression (5); negative regulation of gene expression (20); epigenetic regulation of gene expression (9); regulation of mRNA catabolic process (5); regulation of mitochondrial gene expression (6)
